# Elevated expression in Adrenocortical cancer (cell line group)

Organism: Homo sapiens
Source: Human Protein Atlas

Genes (178):
- FAM221B: (cancer enhanced, 2.3 nTPM)
- GPR17: (cancer enhanced, 4.0 nTPM)
- PPP1R3C: (cancer enhanced, 28.3 nTPM)
- RPP40: (cancer enhanced, 72.7 nTPM)
- BMPER: (cancer enhanced, 11.5 nTPM)
- TCEAL1: (cancer enriched, 128.7 nTPM)
- COXFA4L3: (cancer enhanced, 606.0 nTPM)
- SLC30A1: (cancer enhanced, 79.1 nTPM)
- CFAP57: (cancer enhanced, 4.1 nTPM)
- SLC16A2: (cancer enhanced, 66.9 nTPM)
- KISS1: (cancer enriched, 170.5 nTPM)
- ACTN1: (cancer enhanced, 1086.0 nTPM)
- ANPEP: (cancer enhanced, 455.0 nTPM)
- MEIOC: (cancer enriched, 64.2 nTPM)
- SP9: (cancer enhanced, 3.3 nTPM)
- ZFY: (cancer enhanced, 12.3 nTPM)
- ZNF534: (cancer enriched, 16.2 nTPM)
- MYBL1 (MYB proto-oncogene like 1): (cancer enhanced, 123.9 nTPM)
- EFEMP1: (cancer enhanced, 474.4 nTPM)
- PSG4: (cancer enhanced, 68.6 nTPM)
- HERC4: (cancer enhanced, 147.9 nTPM)
- DMGDH: (group enriched, 8.5 nTPM)
- FOXE1: (cancer enhanced, 38.9 nTPM)
- FMNL1: (group enriched, 84.6 nTPM)
- DAW1: (cancer enhanced, 10.0 nTPM)
- AXL: (cancer enhanced, 812.7 nTPM)
- SLC10A4: (group enriched, 23.7 nTPM)
- ZNF560: (cancer enhanced, 7.2 nTPM)
- PLAU: (cancer enhanced, 1199.2 nTPM)
- SMURF2: (cancer enhanced, 180.1 nTPM)
- BASP1: (cancer enhanced, 573.1 nTPM)
- ZNF732: (cancer enhanced, 5.9 nTPM)
- ADAMTS8: (cancer enriched, 6.7 nTPM)
- TEX48: (cancer enhanced, 1.0 nTPM)
- MTCL1: (cancer enhanced, 92.3 nTPM)
- DDX43: (cancer enhanced, 8.7 nTPM)
- AVPI1: (cancer enhanced, 129.7 nTPM)
- FSTL3: (cancer enhanced, 221.3 nTPM)
- LAMC3: (cancer enhanced, 7.8 nTPM)
- L1CAM: (cancer enhanced, 288.6 nTPM)
- MFSD12: (group enriched, 183.3 nTPM)
- FXYD1: (cancer enhanced, 6.9 nTPM)
- TGFB2: (cancer enhanced, 89.1 nTPM)
- FSTL1: (cancer enhanced, 1295.8 nTPM)
- CLMP (CXADR like cell adhesion molecule): (cancer enhanced, 47.4 nTPM)
- F10: (cancer enhanced, 6.9 nTPM)
- DEUP1: (cancer enhanced, 1.2 nTPM)
- MAP3K14: (cancer enhanced, 88.8 nTPM)
- GABRG1 (gamma-aminobutyric acid type A receptor subunit gamma1): (group enriched, 1.4 nTPM)
- TSPYL5 (TSPY like 5): (cancer enhanced, 32.4 nTPM)
- FBLN2: (cancer enhanced, 92.6 nTPM)
- CAPSL: (cancer enhanced, 2.9 nTPM)
- WNT5B: (cancer enhanced, 90.7 nTPM)
- TRIM58: (cancer enhanced, 40.8 nTPM)
- STK32B: (cancer enhanced, 31.6 nTPM)
- FOXE3 (forkhead box E3): (group enriched, 2.5 nTPM)
- TMEM220: (cancer enhanced, 21.2 nTPM)
- RAB42: (cancer enhanced, 14.5 nTPM)
- RNF182: (cancer enhanced, 43.2 nTPM)
- EVI2B: (group enriched, 21.0 nTPM)
- POPDC1: (cancer enhanced, 16.5 nTPM)
- RPP21: (cancer enriched, 108.3 nTPM)
- BDNF: (cancer enhanced, 27.6 nTPM)
- NFKB2: (cancer enhanced, 129.7 nTPM)
- GNAL: (cancer enriched, 67.3 nTPM)
- CD44: (cancer enhanced, 1400.7 nTPM)
- KLF17: (cancer enriched, 3.6 nTPM)
- TRABD2A (TraB domain containing 2A): (cancer enhanced, 63.9 nTPM)
- PIEZO2: (cancer enhanced, 22.3 nTPM)
- EID3: (cancer enhanced, 11.7 nTPM)
- GRAMD1B: (cancer enhanced, 69.7 nTPM)
- HSF2BP: (cancer enhanced, 19.2 nTPM)
- HYI: (cancer enriched, 190.2 nTPM)
- HTR1B: (cancer enriched, 8.0 nTPM)
- CHRFAM7A: (cancer enhanced, 3.6 nTPM)
- FAM43B: (cancer enhanced, 3.8 nTPM)
- CSF2RA: (cancer enriched, 111.7 nTPM)
- SKIC2: (cancer enhanced, 30.0 nTPM)
- CDK15: (cancer enhanced, 9.3 nTPM)
- SERTAD4: (cancer enhanced, 13.0 nTPM)
- RELB: (cancer enhanced, 81.1 nTPM)
- SBK3: (cancer enhanced, 3.3 nTPM)
- DNAAF11: (cancer enhanced, 8.9 nTPM)
- CRLF2: (group enriched, 7.0 nTPM)
- ADRA2C: (cancer enhanced, 18.1 nTPM)
- MYPN: (cancer enriched, 85.1 nTPM)
- C11orf86: (group enriched, 18.6 nTPM)
- DAGLB: (cancer enhanced, 88.5 nTPM)
- CTPS1: (cancer enriched, 588.4 nTPM)
- GBX2: (cancer enhanced, 11.1 nTPM)
- CSNK2B: (cancer enhanced, 429.0 nTPM)
- DNER: (cancer enhanced, 106.9 nTPM)
- GTF2H2: (cancer enhanced, 33.9 nTPM)
- MYO1C: (cancer enhanced, 449.8 nTPM)
- CATSPERT: (cancer enriched, 7.8 nTPM)
- MARCHF4: (cancer enriched, 79.6 nTPM)
- OOEP: (cancer enhanced, 3.9 nTPM)
- DACT2: (group enriched, 14.2 nTPM)
- KCNE1: (cancer enhanced, 2.1 nTPM)
- OR2T8: (cancer enhanced, 1.9 nTPM)
- PNMA2: (cancer enhanced, 39.4 nTPM)
- IGFBP7: (cancer enhanced, 739.6 nTPM)
- RASD2: (cancer enhanced, 8.8 nTPM)
- LY6K: (cancer enriched, 742.9 nTPM)
- CITED4 (Cbp/p300 interacting transactivator with ED-rich tail 4): (cancer enriched, 233.9 nTPM)
- PPIF: (cancer enhanced, 544.5 nTPM)
- FXYD7: (cancer enhanced, 5.3 nTPM)
- MAMSTR: (group enriched, 15.6 nTPM)
- RFLNB: (cancer enhanced, 58.5 nTPM)
- SPIRE1: (cancer enhanced, 83.4 nTPM)
- HTR1D (5-hydroxytryptamine receptor 1D): (cancer enhanced, 10.6 nTPM)
- CCBE1: (group enriched, 56.8 nTPM)
- EIF1AY: (cancer enhanced, 169.3 nTPM)
- CDA: (cancer enhanced, 157.8 nTPM)
- BATF3: (group enriched, 24.8 nTPM)
- PMP22: (group enriched, 276.5 nTPM)
- SHISAL1: (cancer enhanced, 17.4 nTPM)
- SGPL1 (sphingosine-1-phosphate lyase 1): (cancer enhanced, 138.6 nTPM)
- XAGE1A: (cancer enhanced, 258.3 nTPM)
- LPAR1: (cancer enhanced, 68.7 nTPM)
- BHMT2 (betaine--homocysteine S-methyltransferase 2): (group enriched, 94.2 nTPM)
- TGFBR1: (cancer enhanced, 123.2 nTPM)
- RASGEF1A: (cancer enhanced, 12.4 nTPM)
- COL13A1: (cancer enhanced, 23.6 nTPM)
- SYCE1 (synaptonemal complex central element protein 1): (cancer enhanced, 23.4 nTPM)
- CTNNAL1: (cancer enhanced, 364.9 nTPM)
- LIMS2: (cancer enhanced, 20.6 nTPM)
- BIRC3: (cancer enhanced, 295.5 nTPM)
- MRC2: (cancer enhanced, 132.9 nTPM)
- H2BC12L: (cancer enriched, 4.9 nTPM)
- FAM163A: (group enriched, 45.6 nTPM)
- PLAC8: (cancer enhanced, 300.0 nTPM)
- RBP7: (cancer enriched, 99.4 nTPM)
- CPXM2: (cancer enhanced, 15.2 nTPM)
- TFAP2E: (cancer enhanced, 2.8 nTPM)
- HECW2: (cancer enhanced, 8.9 nTPM)
- PSORS1C1: (cancer enhanced, 1.2 nTPM)
- ADGRE1: (cancer enhanced, 13.1 nTPM)
- SRGN: (cancer enhanced, 1066.9 nTPM)
- NKD2: (cancer enhanced, 15.0 nTPM)
- NNMT: (cancer enhanced, 59.6 nTPM)
- FIBCD1: (cancer enhanced, 43.7 nTPM)
- ZNF469 (zinc finger protein 469): (cancer enhanced, 4.6 nTPM)
- SLC7A5: (cancer enhanced, 1339.5 nTPM)
- GOLGA8K: (cancer enhanced, 1.6 nTPM)
- RNF212: (cancer enhanced, 24.9 nTPM)
- ACOT4: (cancer enhanced, 18.6 nTPM)
- PDE7B: (cancer enhanced, 5.1 nTPM)
- PRR5L: (cancer enhanced, 46.9 nTPM)
- BIRC2: (cancer enriched, 319.2 nTPM)
- GCNT2: (cancer enhanced, 17.5 nTPM)
- DDX3Y: (cancer enhanced, 140.2 nTPM)
- TPGS1: (cancer enhanced, 63.0 nTPM)
- OVCA2: (cancer enhanced, 165.6 nTPM)
- SPESP1 (sperm equatorial segment protein 1): (cancer enhanced, 12.9 nTPM)
- SVEP1: (cancer enhanced, 10.8 nTPM)
- TTPA: (cancer enhanced, 3.0 nTPM)
- TNFRSF6B: (cancer enhanced, 144.8 nTPM)
- ANTXR1: (cancer enhanced, 349.2 nTPM)
- CCN5: (group enriched, 64.4 nTPM)
- KCNH1: (cancer enriched, 20.7 nTPM)
- NT5E (5'-nucleotidase ecto): (cancer enhanced, 320.3 nTPM)
- CEP112: (cancer enhanced, 22.7 nTPM)
- VXN: (cancer enhanced, 8.8 nTPM)
- PDE10A: (cancer enhanced, 21.3 nTPM)
- CSGALNACT1: (cancer enhanced, 34.3 nTPM)
- SEC14L4: (cancer enhanced, 4.0 nTPM)
- PCDHGB4: (cancer enhanced, 9.7 nTPM)
- PBX4: (cancer enhanced, 4.1 nTPM)
- NEK10: (cancer enhanced, 7.0 nTPM)
- GALNT13: (cancer enhanced, 27.4 nTPM)
- PDGFRB: (cancer enhanced, 36.3 nTPM)
- TRIM6: (cancer enhanced, 41.3 nTPM)
- SLFNL1 (schlafen like 1): (cancer enhanced, 9.2 nTPM)
- AVPR2: (cancer enhanced, 5.3 nTPM)
- ESX1: (cancer enriched, 4.7 nTPM)
- EBNA1BP2: (cancer enriched, 1042.1 nTPM)
- CFAP184 (cilia and flagella associated protein 184): (cancer enhanced, 6.4 nTPM)
